Organism: Homo sapiens
Source: miEAA, NPInter mature

microRNAs (39):
hsa-miR-373-3p hsa-miR-1256 hsa-miR-4290 hsa-miR-34a-3p hsa-miR-302b-3p hsa-miR-645 hsa-miR-4310 hsa-miR-1255b-5p hsa-miR-520c-3p hsa-miR-520a-3p hsa-miR-452-3p hsa-miR-519d-3p hsa-miR-519a-3p hsa-miR-93-3p hsa-miR-512-3p hsa-miR-4279 hsa-miR-1301-3p hsa-miR-302c-3p hsa-miR-499a-3p hsa-miR-302d-3p hsa-miR-3143 hsa-miR-599 hsa-miR-338-3p hsa-miR-520b-3p hsa-miR-4325
hsa-miR-592 hsa-miR-519c-3p hsa-miR-607 hsa-miR-637 hsa-miR-942-5p hsa-miR-1255a hsa-miR-4291 hsa-miR-526b-3p hsa-miR-520d-3p hsa-miR-3180-3p hsa-miR-4287 hsa-miR-378a-5p hsa-miR-520e-3p hsa-miR-302a-3p

microRNA set: ALDOB
